Insulin Resistance
Homo sapiens, Enrichr library DisGeNET

Set type: genes associated with a disease
Resource: https://www.disgenet.org

Genes (80):
- NOS3 (nitric oxide synthase 3)
- ADIPOQ (adiponectin, C1Q and collagen domain containing)
- TRIB3 (tribbles pseudokinase 3)
- PPP1R3A (protein phosphatase 1 regulatory subunit 3A)
- PTPN1 (protein tyrosine phosphatase non-receptor type 1)
- FGF19 (fibroblast growth factor 19)
- BSCL2 (BSCL2 lipid droplet biogenesis associated, seipin)
- PRKAA2 (protein kinase AMP-activated catalytic subunit alpha 2)
- CTF1 (cardiotrophin 1)
- AKT2 (AKT serine/threonine kinase 2)
- SREBF1 (sterol regulatory element binding transcription factor 1)
- SOD2 (superoxide dismutase 2)
- LIPC (lipase C, hepatic type)
- HSD11B1 (hydroxysteroid 11-beta dehydrogenase 1)
- PLTP (phospholipid transfer protein)
- PPARA (peroxisome proliferator activated receptor alpha)
- GNAS (GNAS complex locus)
- CPE (carboxypeptidase E)
- LEP (leptin)
- CD36 (CD36 molecule (CD36 blood group))
- PRMT7 (protein arginine methyltransferase 7)
- RETN (resistin)
- TNF (tumor necrosis factor)
- PTEN (phosphatase and tensin homolog)
- GPX3 (glutathione peroxidase 3)
- IGFALS (insulin like growth factor binding protein acid labile subunit)
- CAVIN1 (caveolae associated protein 1)
- AR (androgen receptor)
- ABCC8 (ATP binding cassette subfamily C member 8)
- SIRT1 (sirtuin 1)
- XBP1 (X-box binding protein 1)
- NEIL1 (nei like DNA glycosylase 1)
- NR4A3 (nuclear receptor subfamily 4 group A member 3)
- ZMPSTE24 (zinc metallopeptidase STE24)
- IRS1 (insulin receptor substrate 1)
- IGF1 (insulin like growth factor 1)
- ALMS1 (ALMS1 centrosome and basal body associated protein)
- GCK (glucokinase)
- HSD3B2 (hydroxy-delta-5-steroid dehydrogenase, 3 beta- and steroid delta-isomerase 2)
- PIK3R1 (phosphoinositide-3-kinase regulatory subunit 1)
- INS (insulin)
- HMGA1 (high mobility group AT-hook 1)
- EGFR (epidermal growth factor receptor)
- AHR (aryl hydrocarbon receptor)
- CYP19A1 (cytochrome P450 family 19 subfamily A member 1)
- WRN (WRN RecQ like helicase)
- ACACB (acetyl-CoA carboxylase beta)
- LMNA (lamin A/C)
- PAX4 (paired box 4)
- CASP1 (caspase 1)
- MSMO1 (methylsterol monooxygenase 1)
- INSR (insulin receptor)
- LIPE (lipase E, hormone sensitive type)
- SCD (stearoyl-CoA desaturase)
- GH1 (growth hormone 1)
- FOS (Fos proto-oncogene, AP-1 transcription factor subunit)
- SREBF2 (sterol regulatory element binding transcription factor 2)
- HNF1B (HNF1 homeobox B)
- POLD1 (DNA polymerase delta 1, catalytic subunit)
- PPARG (peroxisome proliferator activated receptor gamma)
- KLF14 (KLF transcription factor 14)
- CEP19 (centrosomal protein 19)
- MC4R (melanocortin 4 receptor)
- IGFBP2 (insulin like growth factor binding protein 2)
- LEPR (leptin receptor)
- STS (steroid sulfatase)
- SELENOP (selenoprotein P)
- PRKAA1 (protein kinase AMP-activated catalytic subunit alpha 1)
- AGPAT2 (1-acylglycerol-3-phosphate O-acyltransferase 2)
- C3 (complement C3)
- CAV1 (caveolin 1)
- ADRB2 (adrenoceptor beta 2)
- NR4A1 (nuclear receptor subfamily 4 group A member 1)
- LINC02346 (long independently transcribed non-coding RNA 2346)
- HMOX1 (heme oxygenase 1)
- MFN2 (mitofusin 2)
- KCNJ11 (potassium inwardly rectifying channel subfamily J member 11)
- XRCC4 (X-ray repair cross complementing 4)
- IRS2 (insulin receptor substrate 2)
- SLC2A4 (solute carrier family 2 member 4)
